Disease: congenital generalized lipodystrophy type 4
Species: Xenopus tropicalis
Database: Alliance of Genome Resources disease annotations
Description: A congenital generalized lipodystrophy that has material basis in an autosomal recessive mutation of CAVIN1 on chromosome 17q21.2.
Identifier: DOID:0111138
Synonyms: Berardinelli-Seip congenital lipodystrophy type 4, with muscular dystrophy; BSCL4; CGL4; GCL4; generalised congenital lipodystrophy type 4; generalised congenital lipodystrophy with myopathy
Parent terms: is a congenital generalized lipodystrophy
Evidence codes: IEA electronic annotation

Associated genes (1):
- cavin1 (caveolae associated protein 1): implicated via orthology, IEA based on CAVIN1 (Hsa), Cavin1 (Mmu)
